# metallocarboxypeptidase activity

Organism: Candida dubliniensis CD36
Source: Gene Ontology annotations
Aspect: molecular function
Evidence codes: IEA electronic annotation

Catalysis of the hydrolysis of a single C-terminal amino acid residue from a polypeptide chain by a mechanism in which water acts as a nucleophile, one or two metal ions hold the water molecule in place, and charged amino acid side chains are ligands for the metal ions.

Genes annotated directly (3):
- CD36_41720 (uncharacterized protein): enables, IEA
- CD36_42910 (Gly-Xaa carboxypeptidase): enables, IEA
- ECM14 (putative metallocarboxypeptidase): enables, IEA

Identifier: GO:0004181
Parent terms: is a carboxypeptidase activity; is a metalloexopeptidase activity
